ANL2 (AT4G00730) (part 2 of 2)
Arabidopsis thaliana, AGRIS AtRegNet

DAP-seq targets, PMID 27203113, continued:
AT4G07840, AT4G07862, AT4G07965, AT4G08022, AT4G08033, AT4G08038, AT4G08056, AT4G08094, AT4G08098, AT4G08134, AT4G08140, AT4G08200, AT4G08240, AT4G08260, AT4G08262, AT4G08263, AT4G08340, AT4G08347, AT4G08450, AT4G08510, AT4G08520, AT4G08530, AT4G08540, AT4G08550, AT4G08555,
AT4G08570, AT4G08580, AT4G08602, AT4G08630, AT4G08640, AT4G08650, AT4G08692, AT4G08750, AT4G08760, AT4G08780, AT4G08869, AT4G08875, AT4G08876, AT4G08878, AT4G08910, AT4G08949, AT4G08956, AT4G09090, AT4G09170, AT4G09420, AT4G09425, AT4G09520, AT4G09540, AT4G09565, AT4G09625,
AT4G09630, AT4G09670, AT4G09690, AT4G09731, AT4G09790, AT4G09860, AT4G09870, AT4G09875, AT4G09880, AT4G09930, AT4G10050, AT4G10080, AT4G10160, AT4G10170, AT4G10190, AT4G10200, AT4G10210, AT4G10220, AT4G10290, AT4G10330, AT4G10360, AT4G10390, AT4G10450, AT4G10480, AT4G10490,
AT4G10500, AT4G10530, AT4G10600, AT4G10603, AT4G10630, AT4G10695, AT4G10700, AT4G10790, AT4G10845, AT4G10865, AT4G10870, AT4G10895, AT4G10910, AT4G10970, AT4G11000, AT4G11040, AT4G11180, AT4G11190, AT4G11213, AT4G11310, AT4G11400, AT4G11430, AT4G11642, AT4G11655, AT4G11860,
AT4G11870, AT4G11930, AT4G11940, AT4G11970, AT4G11990, AT4G12050, AT4G12060, AT4G12100, AT4G12140, AT4G12210, AT4G12220, AT4G12360, AT4G12410, AT4G12432, AT4G12450, AT4G12490, AT4G12530, AT4G12540, AT4G12617, AT4G12820, AT4G12870, AT4G12930, AT4G12950, AT4G12990, AT4G13180,
AT4G13200, AT4G13263, AT4G13370, AT4G13442, AT4G13455, AT4G13470, AT4G13490, AT4G13495, AT4G13505, AT4G13530, AT4G13550, AT4G13575, AT4G13600, AT4G13620, AT4G13690, AT4G13840, AT4G13955, AT4G13990, AT4G14050, AT4G14060, AT4G14135, AT4G14250, AT4G14251, AT4G14290, AT4G14470,
AT4G14730, AT4G14740, AT4G14743, AT4G14746, AT4G14780, AT4G14930, AT4G15040, AT4G15056, AT4G15060, AT4G15061, AT4G15080, AT4G15160, AT4G15390, AT4G15430, AT4G15450, AT4G15460, AT4G15563, AT4G15590, AT4G15620, AT4G15690, AT4G15730, AT4G15930, AT4G15960, AT4G15970, AT4G16024,
AT4G16141, AT4G16146, AT4G16165, AT4G16195, AT4G16200, AT4G16215, AT4G16220, AT4G16330, AT4G16360, AT4G16442, AT4G16560, AT4G16640, AT4G16745, AT4G16748, AT4G16750, AT4G16765, AT4G16810, AT4G17000, AT4G17020, AT4G17080, AT4G17440, AT4G17483, AT4G17590, AT4G17800, AT4G17810,
AT4G17975, AT4G18280, AT4G18282, AT4G18340, AT4G18540, AT4G18570, AT4G18650, AT4G18815, AT4G18850, AT4G18970, AT4G19160, AT4G19220, AT4G19239, AT4G19380, AT4G19410, AT4G19420, AT4G19430, AT4G19440, AT4G19450, AT4G19500, AT4G19510, AT4G19530, AT4G19730, AT4G19740, AT4G19750,
AT4G19800, AT4G19940, AT4G19970, AT4G20150, AT4G20200, AT4G20230, AT4G20790, AT4G20830, AT4G20930, AT4G21020, AT4G21060, AT4G21213, AT4G21215, AT4G21250, AT4G21360, AT4G21363, AT4G21895, AT4G21910, AT4G21950, AT4G21970, AT4G22214, AT4G22250, AT4G22265, AT4G22430, AT4G22440,
AT4G22460, AT4G22545, AT4G22640, AT4G22650, AT4G22666, AT4G22750, AT4G22770, AT4G22800, AT4G22870, AT4G23000, AT4G23030, AT4G23080, AT4G23090, AT4G23432, AT4G23490, AT4G23500, AT4G23730, AT4G23740, AT4G23760, AT4G24025, AT4G24050, AT4G24060, AT4G24130, AT4G24140, AT4G24300,
AT4G24610, AT4G24750, AT4G24840, AT4G25170, AT4G25310, AT4G25410, AT4G25433, AT4G25830, AT4G26055, AT4G26060, AT4G26190, AT4G26280, AT4G26288, AT4G26470, AT4G26630, AT4G27480, AT4G27570, AT4G27657, AT4G27930, AT4G28100, AT4G28360, AT4G28362, AT4G28564, AT4G28690, AT4G28775,
AT4G28780, AT4G28840, AT4G28940, AT4G29020, AT4G29033, AT4G29035, AT4G29090, AT4G29100, AT4G29110, AT4G29310, AT4G29440, AT4G29600, AT4G29610, AT4G29640, AT4G29690, AT4G29710, AT4G29930, AT4G30020, AT4G30090, AT4G30350, AT4G30400, AT4G30470, AT4G30900, AT4G30990, AT4G31080,
AT4G31320, AT4G31330, AT4G31630, AT4G31680, AT4G31930, AT4G32000, AT4G32090, AT4G32240, AT4G32295, AT4G32370, AT4G32390, AT4G32440, AT4G32640, AT4G32800, AT4G32820, AT4G32870, AT4G33040, AT4G33150, AT4G33230, AT4G33310, AT4G33710, AT4G33800, AT4G33820, AT4G33960, AT4G34170,
AT4G34320, AT4G34500, AT4G34588, AT4G34600, AT4G34690, AT4G34760, AT4G34770, AT4G34800, AT4G35110, AT4G35160, AT4G35240, AT4G35270, AT4G35510, AT4G35710, AT4G35837, AT4G35850, AT4G36130, AT4G36210, AT4G36370, AT4G36510, AT4G36520, AT4G36550, AT4G36560, AT4G36850, AT4G36925,
AT4G36960, AT4G36970, AT4G37030, AT4G37080, AT4G37235, AT4G37240, AT4G37290, AT4G37440, AT4G37553, AT4G37690, AT4G37700, AT4G37860, AT4G37950, AT4G38030, AT4G38080, AT4G38215, AT4G38310, AT4G38670, AT4G38760, AT4G38810, AT4G38860, AT4G39020, AT4G39040, AT4G39170, AT4G39195,
AT4G39345, AT4G39420, AT4G39670, AT4G39700, AT4G39720, AT4G39760, AT4G39795, AT4G39810, AT4G39820, AT4G39840, AT4G39900, AT4G39970, AT4G40000, AT4G40011, AT4G40050, AT5G01075, AT5G01090, AT5G01200, AT5G01210, AT5G01300, AT5G01320, AT5G01365, AT5G01380, AT5G01734, AT5G01860,
AT5G01881, AT5G02025, AT5G02170, AT5G02230, AT5G02330, AT5G02350, AT5G02370, AT5G02420, AT5G02480, AT5G02530, AT5G02540, AT5G02550, AT5G02580, AT5G02590, AT5G02650, AT5G02890, AT5G02990, AT5G03010, AT5G03120, AT5G03140, AT5G03220, AT5G03330, AT5G03380, AT5G03400, AT5G03600,
AT5G03750, AT5G03795, AT5G03930, AT5G04020, AT5G04045, AT5G04347, AT5G04460, AT5G04520, AT5G04550, AT5G04810, AT5G04830, AT5G04840, AT5G04860, AT5G04920, AT5G05025, AT5G05030, AT5G05240, AT5G05330, AT5G05450, AT5G05598, AT5G05960, AT5G06020, AT5G06050, AT5G06180, AT5G06270,
AT5G06330, AT5G06350, AT5G06560, AT5G06610, AT5G06660, AT5G06670, AT5G06740, AT5G06800, AT5G07160, AT5G07225, AT5G07330, AT5G07620, AT5G07650, AT5G07685, AT5G07800, AT5G07820, AT5G08010, AT5G08139, AT5G08200, AT5G08350, AT5G08360, AT5G08391, AT5G08440, AT5G08460, AT5G08505,
AT5G08510, AT5G09840, AT5G09850, AT5G10150, AT5G10160, AT5G10310, AT5G10340, AT5G10560, AT5G10660, AT5G10750, AT5G10770, AT5G10946, AT5G10950, AT5G11000, AT5G11020, AT5G11080, AT5G11090, AT5G11310, AT5G11412, AT5G11460, AT5G11550, AT5G11580, AT5G11650, AT5G11970, AT5G12060,
AT5G12350, AT5G13090, AT5G13250, AT5G13310, AT5G13400, AT5G13780, AT5G13825, AT5G14210, AT5G14230, AT5G14410, AT5G14430, AT5G14690, AT5G14700, AT5G14720, AT5G15180, AT5G15320, AT5G15740, AT5G15750, AT5G15990, AT5G16040, AT5G16160, AT5G16230, AT5G16240, AT5G16567, AT5G16590,
AT5G16640, AT5G16680, AT5G17233, AT5G17340, AT5G17500, AT5G17660, AT5G17720, AT5G17730, AT5G17820, AT5G17830, AT5G18180, AT5G18260, AT5G18420, AT5G18460, AT5G18470, AT5G18490, AT5G18500, AT5G18610, AT5G18661, AT5G19015, AT5G19030, AT5G19090, AT5G19095, AT5G19120, AT5G19250,
AT5G19270, AT5G19340, AT5G19580, AT5G19590, AT5G19890, AT5G20030, AT5G20050, AT5G20200, AT5G20550, AT5G20780, AT5G20885, AT5G21940, AT5G21950, AT5G22090, AT5G22150, AT5G22160, AT5G22200, AT5G22270, AT5G22310, AT5G22390, AT5G22430, AT5G22560, AT5G22608, AT5G22780, AT5G22791,
AT5G22850, AT5G22860, AT5G22930, AT5G22990, AT5G23027, AT5G23110, AT5G23212, AT5G23250, AT5G23280, AT5G23390, AT5G23490, AT5G23520, AT5G23665, AT5G23690, AT5G23750, AT5G23870, AT5G23930, AT5G24010, AT5G24070, AT5G24100, AT5G24170, AT5G24180, AT5G24190, AT5G24210, AT5G24220,
AT5G24230, AT5G24316, AT5G24320, AT5G24430, AT5G24460, AT5G24480, AT5G24570, AT5G24650, AT5G24680, AT5G24790, AT5G24890, AT5G25170, AT5G25210, AT5G25270, AT5G25280, AT5G25400, AT5G25410, AT5G25415, AT5G25490, AT5G25530, AT5G25600, AT5G25615, AT5G25757, AT5G25820, AT5G25950,
AT5G25990, AT5G26020, AT5G26090, AT5G26130, AT5G26190, AT5G26220, AT5G26233, AT5G26270, AT5G26290, AT5G26320, AT5G26582, AT5G26590, AT5G26630, AT5G26640, AT5G26770, AT5G26805, AT5G26840, AT5G27037, AT5G27230, AT5G27238, AT5G27240, AT5G27280, AT5G27345, AT5G27606, AT5G27730,
AT5G27850, AT5G27860, AT5G27885, AT5G27889, AT5G27895, AT5G27900, AT5G27920, AT5G27930, AT5G28010, AT5G28040, AT5G28052, AT5G28056, AT5G28070, AT5G28143, AT5G28150, AT5G28180, AT5G28190, AT5G28200, AT5G28210, AT5G28250, AT5G28253, AT5G28405, AT5G28463, AT5G28465, AT5G28468,
AT5G28469, AT5G28495, AT5G28500, AT5G28535, AT5G28545, AT5G28560, AT5G28605, AT5G28620, AT5G28622, AT5G28641, AT5G28644, AT5G28655, AT5G28664, AT5G28672, AT5G28698, AT5G28712, AT5G28720, AT5G28765, AT5G28773, AT5G28776, AT5G28790, AT5G28830, AT5G28845, AT5G28894, AT5G28927,
AT5G28960, AT5G29033, AT5G29040, AT5G30390, AT5G30584, AT5G31804, AT5G32440, AT5G32470, AT5G32610, AT5G32800, AT5G33000, AT5G33070, AT5G33075, AT5G33100, AT5G33175, AT5G33251, AT5G33253, AT5G33270, AT5G33280, AT5G33285, AT5G33300, AT5G33303, AT5G33310, AT5G33365, AT5G33370,
AT5G33392, AT5G33398, AT5G33410, AT5G33422, AT5G34500, AT5G34780, AT5G34849, AT5G34869, AT5G34871, AT5G34930, AT5G34945, AT5G35076, AT5G35111, AT5G35130, AT5G35180, AT5G35250, AT5G35290, AT5G35336, AT5G35339, AT5G35340, AT5G35344, AT5G35370, AT5G35375, AT5G35420, AT5G35425,
AT5G35460, AT5G35495, AT5G35535, AT5G35540, AT5G35601, AT5G35605, AT5G35607, AT5G35610, AT5G35688, AT5G35690, AT5G35720, AT5G35730, AT5G35736, AT5G35753, AT5G35796, AT5G35800, AT5G35805, AT5G35860, AT5G35890, AT5G35914, AT5G35932, AT5G35950, AT5G35995, AT5G36080, AT5G36090,
AT5G36130, AT5G36200, AT5G36240, AT5G36270, AT5G36296, AT5G36300, AT5G36903, AT5G36920, AT5G36937, AT5G36980, AT5G36990, AT5G37000, AT5G37010, AT5G37017, AT5G37030, AT5G37070, AT5G37080, AT5G37145, AT5G37473, AT5G37478, AT5G37540, AT5G37620, AT5G37690, AT5G37732, AT5G37740,
AT5G37790, AT5G37795, AT5G37840, AT5G37880, AT5G37890, AT5G37940, AT5G37950, AT5G37990, AT5G38000, AT5G38005, AT5G38020, AT5G38030, AT5G38090, AT5G38130, AT5G38195, AT5G38200, AT5G38212, AT5G38220, AT5G38230, AT5G38314, AT5G38320, AT5G38350, AT5G38383, AT5G38440, AT5G38550,
AT5G38620, AT5G38710, AT5G38750, AT5G38790, AT5G38830, AT5G38840, AT5G38910, AT5G38940, AT5G38950, AT5G39030, AT5G39070, AT5G39080, AT5G39110, AT5G39220, AT5G39230, AT5G39471, AT5G39530, AT5G39560, AT5G39850, AT5G39865, AT5G39970, AT5G39995, AT5G40000, AT5G40140, AT5G40460,
AT5G40600, AT5G40605, AT5G40790, AT5G40800, AT5G40810, AT5G40830, AT5G40860, AT5G40900, AT5G40960, AT5G41071, AT5G41130, AT5G41140, AT5G41300, AT5G41310, AT5G41350, AT5G41401, AT5G41460, AT5G41491, AT5G41505, AT5G41580, AT5G41614, AT5G41630, AT5G41761, AT5G41810, AT5G41890,
AT5G42146, AT5G42170, AT5G42190, AT5G42203, AT5G42232, AT5G42235, AT5G42280, AT5G42500, AT5G42530, AT5G42591, AT5G42635, AT5G42640, AT5G42680, AT5G42690, AT5G42840, AT5G43020, AT5G43035, AT5G43190, AT5G43400, AT5G43401, AT5G43405, AT5G43410, AT5G43415, AT5G43420, AT5G43455,
AT5G43560, AT5G43710, AT5G43770, AT5G43800, AT5G43830, AT5G43870, AT5G43920, AT5G44080, AT5G44250, AT5G44260, AT5G44300, AT5G44360, AT5G44380, AT5G44440, AT5G44562, AT5G44572, AT5G44574, AT5G44600, AT5G44660, AT5G44680, AT5G44705, AT5G44820, AT5G44830, AT5G44860, AT5G44970,
AT5G44980, AT5G44990, AT5G45095, AT5G45200, AT5G45210, AT5G45240, AT5G45275, AT5G45276, AT5G45280, AT5G45310, AT5G45350, AT5G45360, AT5G45475, AT5G45500, AT5G45510, AT5G45630, AT5G45640, AT5G45660, AT5G45670, AT5G45690, AT5G45920, AT5G45950, AT5G45960, AT5G45990, AT5G46040,
AT5G46070, AT5G46530, AT5G46600, AT5G46610, AT5G46670, AT5G46710, AT5G46890, AT5G46900, AT5G46910, AT5G47060, AT5G47150, AT5G47160, AT5G47180, AT5G47229, AT5G47350, AT5G47380, AT5G47430, AT5G47480, AT5G47690, AT5G47940, AT5G47970, AT5G47980, AT5G48110, AT5G48460, AT5G48500,
AT5G48510, AT5G48560, AT5G48700, AT5G48800, AT5G48830, AT5G48900, AT5G48980, AT5G49090, AT5G49120, AT5G49200, AT5G49215, AT5G49280, AT5G49370, AT5G49390, AT5G49465, AT5G49640, AT5G49665, AT5G49680, AT5G49700, AT5G49780, AT5G49870, AT5G50010, AT5G50011, AT5G50012, AT5G50050,
AT5G50130, AT5G50150, AT5G50170, AT5G50175, AT5G50345, AT5G50410, AT5G50423, AT5G50801, AT5G50805, AT5G50840, AT5G50915, AT5G51030, AT5G51055, AT5G51105, AT5G51260, AT5G51380, AT5G51490, AT5G51560, AT5G51580, AT5G51650, AT5G51670, AT5G51770, AT5G51800, AT5G51812, AT5G51845,
AT5G51910, AT5G52050, AT5G52055, AT5G52130, AT5G52150, AT5G52160, AT5G52280, AT5G52500, AT5G52530, AT5G52610, AT5G52680, AT5G52750, AT5G52840, AT5G52880, AT5G52882, AT5G52901, AT5G53100, AT5G53380, AT5G53410, AT5G53451, AT5G53490, AT5G53500, AT5G53570, AT5G53775, AT5G53780,
AT5G53960, AT5G54020, AT5G54045, AT5G54145, AT5G54200, AT5G54215, AT5G54350, AT5G54360, AT5G54400, AT5G54410, AT5G54420, AT5G54520, AT5G54630, AT5G54660, AT5G54790, AT5G55040, AT5G55180, AT5G55410, AT5G55856, AT5G56040, AT5G56390, AT5G56430, AT5G56590, AT5G56610, AT5G56890,
AT5G56960, AT5G56975, AT5G57060, AT5G57123, AT5G57126, AT5G57181, AT5G57510, AT5G57570, AT5G57610, AT5G57700, AT5G57710, AT5G57720, AT5G57785, AT5G57815, AT5G58412, AT5G58530, AT5G58830, AT5G58900, AT5G59000, AT5G59050, AT5G59055, AT5G59070, AT5G59100, AT5G59350, AT5G59410,
AT5G59770, AT5G60060, AT5G60090, AT5G60390, AT5G60548, AT5G60553, AT5G60680, AT5G60710, AT5G60760, AT5G60800, AT5G60945, AT5G60964, AT5G61260, AT5G61290, AT5G61345, AT5G61560, AT5G61710, AT5G61970, AT5G61990, AT5G62110, AT5G62200, AT5G62260, AT5G62350, AT5G62360, AT5G62420,
AT5G62560, AT5G62620, AT5G62750, AT5G62770, AT5G62780, AT5G62830, AT5G63087, AT5G63135, AT5G63170, AT5G63180, AT5G63230, AT5G63250, AT5G63520, AT5G63680, AT5G63710, AT5G63940, AT5G63941, AT5G64030, AT5G64120, AT5G64130, AT5G64250, AT5G64590, AT5G64690, AT5G64710, AT5G64816,
AT5G64850, AT5G64880, AT5G64910, AT5G65305, AT5G65320, AT5G65370, AT5G65470, AT5G65480, AT5G65575, AT5G65660, AT5G65820, AT5G65880, AT5G65925, AT5G66220, AT5G66260, AT5G66340, AT5G66370, AT5G66440, AT5G66650, AT5G66658, AT5G66710, AT5G66790, AT5G66800, AT5G66817, AT5G66950,
AT5G67000, AT5G67020, AT5G67200, AT5G67290, AT5G67340, AT5G67390, AT5G67411, AT5G67430, AT5G67620, ATBCAT-5, ATBETAFRUCT4, ATCHR12, ATCSA-1, ATCSLA09, ATCSLB05, ATCTH, ATDOF4.2, ATERDJ2A, ATERDJ3B, ATG8H, ATGA2OX1, ATGA2OX3, AtHB23, ATK4, ATL15,
ATM, ATM1, ATM2, ATMDAR2, ATML1, ATMS1, AtMYB103, ATP3, AtRZ-1c, ATS, ATS2, ATSDI1, ATSYTF, ATUBC2-1, ATX1, ATXR2, ATXR6, AUF1, AUF2, AUG2, AUX1, AVA-P4, AVP1, AXL, AZG1,
AZG2, B ALPHA, B70, BAG2, BAM1, BAM3, BAP2, BARS1, BAS1, BASL, BAT1, BBD1, BBM, BBX12, BBX14, BBX15, BBX28, BBX31, BCAT-1, BCAT3, BCCP2, BDG1, BEE1, BEL1, BETA-TIP,
BETA-VPE, BETAG4, BG1, BGAL1, BGAL14, BGAL2, BGAL5, BGAL9, BGL2, BGLU1, BGLU16, BGLU18, BGLU21, BGLU22, BGLU27, BGLU31, BGLU46, bHLH093, BHLH101, BHLH32, BIGYIN, BIM1, BIN2, BIP1, BLH1,
BLH4, BLH5, BLH8, BLOS1, BNQ2, BNQ3, BON3, BOP1, BOP2, BPC3, BPEp, BR6OX1, BR6OX2, BRC1, BRCC36A, BRD4, BRG2, BRG3, BRH1, BRI1, BRL2, BRS1, BRU6, BRX, BSK6,
BSL2, BSMT1, BST1, BSU1, BTS, BUD2, BXL2, bZIP, BZIP17, bZIP2, bZIP44, bZIP48, bZIP5, bZIP58, BZIP60, BZIP61, bZIP70, bZIP75, BZS1, c-NAD-MDH2, CAD6, CAD9, CAF1, CAK4, CAM3,
Cand2, Cand3, CAT6, CBF1, CBL8, CBSX4, CCB4, CCH, CCR1, CCR3, CCS52A2, CDC2, CDF2, CDF3, CDKB1;2, CDKE;1, CDPK9, CDS2, CDT1A, CEL2, CEP1, CEP2, CERK1, CESA2, CESA4,
CEST, CHAL, CHIP, CHR34, CHR40, CHX12, CHX17, CHX24, CHX25, CHX6A, CIA2, CID7, CID9, CINV1, CIP1, CIP7, CIPK1, CIPK17, CIPK20, CIPK25, CIPK4, CKI1, CKL13, ckl5, CKL6,
ckl8, CKX2, CKX5, CLE12, CLE16, CLE19, CLE20, CLE27, CLE4, CLE43, CLE6, CLE7, CLH1, CLO4, CLPP4, CML23, CMT1, CNBT1, CNGC18, CNGC4, CNX3, COL4, COV1, CP1, CPI1,
CPK14, CPK15, CPK20, CPK25, CPK4, CPL3, cPT5, CPZ, CR4, CRC, CRF1, CRF2, CRF3, CRF4, CRK, CRK10, CRK3, CRK39, CRK42, CRLK1, CRY1, CSLA02, CSLA11, CSLA14, CSLB01,
CSLB03, CSLB06, CSLC04, CSLC12, CSLD2, CSLD4, CSLD6, CSLG2, CSLG3, CSN5B, CSN6B, CSY3, CUC2, CUC3, CVP2, cwINV4, CWLP, CXE16, CXE20, CYCA1;1, CYCA2;1, CYCA2;3, CYCA3;4, CYCB2;1, CYCB2;3,
CYCD1;1, CYCD3;2, CYCD3;3, CYCD5;1, CYCD6;1, CYCD7;1, CYCH;1, CYCP4;1, CYCP4;2, CYP38, CYP5, CYP51G1, CYP702A5, CYP705A1, CYP705A13, CYP705A24, CYP705A33, CYP705A4, CYP705A5, CYP706A4, CYP707A1, CYP707A2, CYP707A4, CYP708A2, CYP710A1,
CYP711A1, CYP714A1, CYP716A2, CYP71A12, CYP71A13, CYP71A16, CYP71A25, CYP71A28, CYP71B14, CYP71B19, CYP71B2, CYP71B22, CYP71B23, CYP71B35, CYP71B37, CYP71B7, CYP724A1, CYP735A2, CYP76C3, CYP77B1, CYP78A5, CYP78A6, CYP78A7, CYP78A9, CYP79A4P,
CYP79B3, CYP79C2, CYP81D4, CYP81D5, CYP81D6, CYP81F3, CYP81F4, CYP82C4, CYP86A2, CYP86A4, CYP86A8, CYP87A2, CYP89A5, CYP90D1, CYP94B1, CYP94D1, CYP96A10, CYP96A13, CYP96A15, CYP96A2, CYP96A3, CYP96A5, CYP96A7, CYP97B3, CYP98A3,
CYS2, CYT1, DA1, DAF1, DAG1, DAR4, DBP1, DCF, DCL1, DD18, DD46, DDB2, DDF1, DEAR3, DEG14, DEG4, DEG9, DELTA-VPE, DFB, DFL1, DGK1, DGK7, DI21, DIN9, DJ1F,
DL1D, DME, DML2, DML3, DND1, DOF4.3, DOF6, DOG1, DOX1, DPA4, DPBF2, DRB2, DRB5, DREB1A, DRM3, DRNL, DRP4B, DRT100, DSEL, DTA2, DTX35, DUF5, DUF6, DWF4, DXPS1,
E12A11, E13L3, EB1B, EBF2, ECA4, ECT5, EDA11, EDA2, EDA39, EDA40, EDA6, EDR2, EDS16, EDS5, EGL3, EGY1, EIF2 BETA, eIFiso4G2, EIL2, EIN3, EIN4, EIR1, ELF4-L3, ELF5A-1, ELIP1,
ELP, ELP1, ELP6, EMB1030, emb1211, emb1441, emb2444, emb2734, emb2739, EMB3006, EMB3010, EMB3108, EMB3129, EMB3135, EME1B, EML2, ENO1, ENODL1, ENODL11, ENODL18, ENP, ENT6, ENT7, EP3, EPF1,
EPF2, EPR1, ERD2, ERD3, ERD5, ERF-1, ERF1-1, ERF14, ERF15, ERF3, ERF38, ERF4, ERF5, ERF53, ERF9, ESB1, ESC, ESM1, ESP, ESR1, ETC1, ETC2, EXL5, EXLA3, EXLB1,
EXO70D1, EXO70H5, EXO70H7, EXO70H8, EXPA1, EXPA11, EXPA15, EXPA2, EXPA23, EXPA4, EXPA5, EXPA8, EXPA9, EXPB2, EXPB4, EXT13, EXT3, F8H, FAB1C, FAD3, FAF2, FAH1, FAO3, FAR1, FAR4,
FAR5, FAR6, FAR8, FBH2, FBL17, FBS1, FBS2, FBS3, FBS4, FC1, FH4, FH8, FIB4, FIP37, FIS2, FLA1, FLA13, FLA2, FLA5, FLA7, FLC, FLP, FLS3, FMA, FMO,
FMO1, FOLB1, FOLB3, FOP1, FPF1, FQR1, FRD3, FRO1, FRO2, FT, FUC95A, FUR1, FUS3, FUS6, FUT4, FUT5, FVE, G18E, G18F, G6PD1, GA1, GA20OX1, GA20OX2, GA2OX4, GA2OX7,
GA2OX8, GA3OX3, GAD3, GAE1, GAE2, GAE3, GAE6, GAI, GALS2, GAMT2, GATA11, GATA12, GATA14, GATA26, GATA29, GATA4, GATL10, GATL3, GATL6, GATL7, GAUT14, GAUT15, GAUT7, GBF6, GC5,
GDU2, GDU4, GDU6, GER3, GGP1, GH3.17, GH9A1, GH9B1, GH9B12, GH9B17, GH9B18, GH9B6, GH9B8, GH9C2, GHS1, GIK, GILT, GIP2, GL2, GL3, GLC, GlcNAc1pUT2, GLK2, GLN1.3, GLP10,
GLP5, GLP7, GLR2.6, GLR2.7, GLX2-1, GLYI4, GLYI8, GME, GMII, GolS4, GolS5, GolS6, GOS12, GPAT1, GPAT3, GPAT4, GPAT7, GPAT8, GPDHC1, GPT1, GRF1, GRF11, GRF2, GRF3, GRF8,
GRIK2, GRP-3, GRP16, GRP17, GRP5, GRX480, GrxC5, GSK1, GSL05, GSL09, GSR2, GSTU12, GSTU7, GSTU8, GT2, GTB1, GTC2, GTR1, GTR2, GulLO1, GulLO3, GulLO6, GUS1, HA1, HAI2,
HAK5, HAT14, HAT22, HAT3, HB-12, HB-2, HB-3, HB-7, HB17, HB18, HB2, HB21, HB23, HB24, HB25, HB28, HB31, HB33, HB34, HB4, HB40, HB53, HCC2, HCD1, HCF243,
HDA7, HDG10, HDG11, HDG2, HDG8, HDG9, HEC1, HEC3, hemb2, HEMD, HHP4, HIK, HINT 2, HIPL2, HIPP20, HIR1, HIT3, HK1, HK2, HKL3, HKT1, HLS1, HMA3, HMG1, HMGA,
HMGS, HMT-1, HOG1, HOL1, Hop1, HPL1, HPR3, HR1, HRB1, HS1, HSD2, HSD6, HSFA1D, HSP17.4, HSP70, Hsp81.4, HTA11, HTA13, HTH, HVA22E, HVA22F, HVA22J, HWI1, HWS, HXK1,
HXK2, HXK3, HY2, IAA1, IAA13, IAA14, IAA15, IAA18, IAA33, IAA7, IAA9, IAMT1, IBR5, IBS1, ICDH, ICK1, ICK3, ICK6, IDD11, IDD12, IDD14, IDD16, IDD4, IDD5, IDD7,
IDL2, IDL4, IDL5, IGPD, IIL1, ILP1, ILR2, IMS2, INT2, IP5PII, IPP1, IPT2, IPT8, IQD16, IQD26, IQD27, IQD29, IQD31, IRT2, IRX14, IRX3, ITPK4, IWS2, J11, J2,
JAL33, JAL34, JAZ3, JKD, JLO, JMJ18, JRG21, KAC2, KAI2, KAN, KAN2, KAN3, KAT3, KCO3, KCR2, KCS1, KCS10, KCS12, KCS13, KCS16, KCS20, KCS3, KCS5, KCS6, KCS8,
KDR, KEA4, Kin3, KNAT3, KNAT6, KRP2, KRP6, KT1, KT2, KUP6, LAC3, LAC5, LACS1, LACS2, LACS6, LAG1, LARP1a, LATE, LBD10, LBD13, LBD18, LBD19, LBD20, LBD29, LBD31,
LBD33, LBD35, LBD38, LBD39, LBD4, LBD40, LBD41, LBD8, LBD9, LCBK1, LCR11, LCR13, LCR17, LCR19, LCR21, LCR22, LCR24, LCR28, LCR29, LCR32, LCR35, LCR36, LCR38, LCR39, LCR40,
LCR41, LCR42, LCR47, LCR49, LCR5, LCR58, LCR62, LCR65, LCR66, LCR67, LCR72, LCR75, LCR84, LCR86, LEC2, LECRKA4.2, LEJ2, LGO, LHCB2.1, LHCB2.2, LHT1, LHT7, LHY, LINC1, LINC4,
LNG1, LOB, LOG1, LOG6, LOG9, LOH2, LOV1, LOX1, LOX2, LOX3, LOX4, LOX5, LOX6, LPAT4, LPLAT2, LPPepsilon2, LPR2, LRB3, LRE, LRL1, LSH10, LSH4, LSH6, LSH7, LSH9,
LTI78, LTL1, LTP3, LTP4, LTPG1, LTPG2, LUP1, LUP5, LURE1.1, LYK3, LysoPL2, MAC3B, MAF5, MAG1, MAKR1, MAKR2, MAKR3, MAM1, MAP65-1, MAP70-2, MAPKKK15, MAPKKK18, MAPKKK19, MAPKKK20, MAPKKK21,
MBD11, MBR2, MC4, MCT1, MDAR1, MDAR4, MDH, MEA, MED21, MEE15, MEE3, MEE38, MEE57, MEE62, MES1, MES10, MES11, MES3, MGDC, MGT1, MIF1, MIF3, MIR159b, MIR159c, MIR160b,
MIR161, MIR163, MIR164a, MIR165a, MIR166a, MIR166b, MIR166d, MIR166f, MIR167a, MIR167d, MIR169c, MIR171c, MIR172b, MIR172d, MIR390a, MIR390b, MIR394a, MIR394b, MIR395c, MIR395d, MIR396a, MIR396b, MIR397a, MIR399b, MIR404,
MIR407, MIR822, MIR826a, MIR858a, MIR866, MIR869, MIS12, MKK10, MKK7, MKP1, ML2, ML4, MLO3, MLO4, MLO8, MLO9, MLP168, MLP28, MLP328, MLP423, MMZ1, MNP, MO1, MOT1, MP,
MPK19, MRN1, MRPL11, MS3, MSH5, MSI3, MSL6, MSR2, MSRB5, MSRB9, MTM2, MTO1, MTO3, MUB1, MUB6, MUM4, MUR1, MUR4, MYB0, MYB100, MYB101, MYB102, MYB108, MYB11, MYB111,
MYB112, MYB113, MYB117, MYB121, MYB122, MYB15, MYB17, MYB2, MYB21, MYB22, MYB23, MYB26, MYB28, MYB29, MYB31, MYB34, MYB36, MYB40, MYB42, MYB43, MYB47, MYB49, MYB5, MYB52, MYB54,
MYB55, MYB6, MYB64, MYB68, MYB7, MYB70, MYB74, MYB76, MYB78, MYB85, MYB94, MYB95, MYB96, MYB98, MYBR1, MYR1, NAC007, NAC014, NAC015, NAC041, NAC042, NAC045, NAC047, NAC050, NAC058,
NAC067, NAC070, NAC074, NAC075, NAC080, NAC1, NAC2, NAC3, NADP-ME1, NAI1, NAI2, NAM, NAP12, NAPRT2, NAS4, NCED3, NCED6, NEK6, NET1A, NET1B, NET1C, NET3A, NET4A, NET4B, NF-YA6,
NF-YB11, NF-YB13, NF-YB5, NF-YC6, NF-YC8, NF-YC9, NG1, NGA1, NGA2, NGA3, NHL3, NIA1, NIA2, NIC3, NIG, NIK2, NIP1;2, NIP3;1, NIP4;1, NIP5;1, NIT2, NLM1, NLP7, NMT2, NOGC1,
NPG1, NPGR2, NPR1, NPR3, NPSN11, NRAMP3, NRAMP6, NRP1, NRP2, NRPD1A, NRT1.5, NRT1.7, NRT1.8, NRT1:2, NRT2:1, NSH5, NST-K1, NST1, NTT, NUDT11, NUDT17, NUDT18, NUDT4, NUDX1, OCT6,
OEP37, OFP1, OFP13, OFP14, OFP15, OFP18, OFP7, OPS, OPT1, OPT9, ORP1B, ORP1C, ORP2A, ORP3C, ORP4C, OST1, OTP51, OTP82, OVA6, OXS2, OZF2, PA2, PAB3, PAB8, PAD3,
PAD4, PAE1, PAF2, PAH2, PAL1, PAL4, PAN, PAO4, PAO5, PAP1, PAP11, PAP14, PAP15, PAP19, PAP29, PAP5, PAP8, PAR1, PARVUS, PAS1, PAS2, PATL1, PBB1, PBP1, PBRP,
PC1, PCAP1, PCN, PCR2, PDCB4, PDE338, PDF1, PDF2, PDF2.5, PDIL1-3, PDLP2, PDV1, PE11, PEP7, PERK1, PERK9, PETC, PFA-DSP1, PFA-DSP2, PFA-DSP4, PFD5, PFI, PFK1, PFK6, PFN2,
PG2, PGA4, PGL1, PGL34, PGL5, PGSIP1, PGSIP4, PHO1, PHOT2, PHS1, PHT1;6, PHV, PHYC, PI, PI4K GAMMA 7, PID2, PIF3, PIF4, PIL1, PIL5, PIL6, PIN1, PIN4, PIN6, PIP2;4,
PIP2A, PIP3, PIP5K9, PIRL3, PIRL4, PIT1, PK1B, PK3, PKS1, PLC1, PLDBETA2, PLDGAMMA1, PLDGAMMA2, PLDGAMMA3, PLL1, PLL4, PLP1, PLP6, PLP9, PLPB, PLT1, PLT2, PMD2, PME2, PME3,
PME31, PME44, PME61, PMT1, PNG1, PnsB5, PnsL4, POK1, POP1, PP2-A11, PP2-A13, PP2-A8, PP2-B4, PP2C74, PPa4, PPa5, PPI2, PPOX, PPX2, PR-1-LIKE, PR1, PR5K, PRA1.H, PRA7, PRE1,
PRE5, PRF1, PRF5, PROPEP1, PROPEP6, PRS, PRT6, Prx37, PSEUDOSRKA, PSK6, PSKR1, PSRP3/1, PSY, PSY1R, PTAC12, PTAC16, PTF1, PTI1-4, PTR4, PUB17, PUB25, PUB29, PUB8, PUB9, PUCHI,
PUM10, PUM13, PUM15, PUM4, PUM7, PUP11, PUP4, PUX2, PUX4, PWD, PXMT1, PYL11, PYL2, PYL6, QQS, QRT1, QRT2, QS, QUL1, QWRF2, RAB7A, RABA1b, RABA3, RABA5b, RABA5d,
RABG1, RABG3d, RABH1d, RAD23B, RAD23D, RALFL10, RALFL12, RALFL20, RALFL22, RALFL24, RALFL26, RALFL27, RALFL33, RALFL34, RALFL5, RAN1, RAN4, RANGAP2, RAP2.10, RAP2.4, RAP2.6, RAP2.9, RAT5, RAV1, RAV2,
RBE, RBL, RBL3, RBOH F, RBP47A, RBP47C, RCI2A, RD21A, RD21B, RD22, REF6, REV, RFR1, RGA1, RGE1, RGF1, RGF3, RGLG4, RGP1, RGP2, RGTA2, RGXT1, RH8, RHA1, RHA1A,
RHA2A, RHB1A, RHD1, RHD6, RIC5, RIN13, RING, RIP5, RKD1, RKD3, RKD4, RKL1, RL6, RLK, RLK1, RLM3, RLP13, RLP14, RLP21, RLP44, RLP46, RMA1, RNS1, ROC7, ROP10,
ROP9, ROPGEF1, ROPGEF10, ROPGEF4, ROPGEF5, ROT3, RPA1A, RPA70C, RPF2, RPI2, RPK2, RPP4, RPT2a, RR13, RR17, RR19, RR21, RR22, RR5, RRF, RRP41L, RSL1, RSL4, RSR4, RTFL12,
RTFL15, RTFL16, RTFL19, RTFL2, RTFL20, RTFL21, RTFL3, RTFL5, RTFL6, RTNLB13, RVE2, RXF12, SAB, SADHU1-2, SADHU3-1, SADHU3-2, Sadhu4-2, SADHU5-1, SAG20, SAG21, SAG29, SAHH2, SAM-2, SAMC1, SAP7,
SAR2, SARK, SAUR21, SAUR9, SAY1, SBP3, SBT1.3, SBT3.5, SBT4.12, SBT4.13, SCA3, SCAMP4, SCL13, SCL30, SCL8, SCN1, scpl20, scpl22, scpl25, scpl31, SCPL32, scpl44, scpl48, SCPL51, SCR,
SCRL11, SCRL16, SCRL17, SCRL18, SCRL19, SCRL2, SCRL26, SCRL3, SCRL4, SCRL8, SD2-5, SDE3, SDG11, SDG21, SDP6, SDR2, SEC, SEH1H, SEP2, SERK5, SESA1, SETH3, SFH3, SFP1, SFP2,
SGR5, SHB, SHI, SHN3, SHY2, SIAR1, SIB1, SIM, SIP1, SIP3, SIS3, SK16, SK32, SK6, SK8, SKIP2, sks16, SKS6, SLAH3, SLP3, SMAP1, SMB, SMG7, SMO1-1, SMO1-2,
SMT2, SNF7.2, SNG1, SNL4, SNOR77, SnRK1.3, SNRK2.2, SNRK2.3, SNRK2.5, SOB3, SOB5, SOG1, SOL1, SOM, SOS2, SOS3, SOT7, SP1L4, SPA2, SPC98, SPH1, SPL4, SPL9, SPO11-2, SPP,
SPPL1, SPPL2, SPS2F, SPT42, SQE2, SQP2, SR1, SRF5, SRF6, SRF7, SRF8, SRFR1, SRO4, SRP2, SRS3, SRS5, SRT1, SSP, STI, STIPL1, STK, STM, STOP1, STP1, STP14,
STP4, STRS1, STS, STY2, STY46, STY8, SUC2, SUC5, SUE4, SULTR1;1, SULTR3;2, SULTR3;4, SUN1, SUP, SUR1, SUS1, SUS5, SUVH2, SUVH7, SVB, SVL1, SVL2, SWEET10, SWEET11, SWEET17,
SWEET3, SWEET4, SWEET7, SWEET8, SWP, SYP111, SYP31, SYP52, SYP72, SYTD, TAA1, TADA, TAF5, TAR1, TAR2, TAS3b, TBL19, TBL23, TBL24, TBL26, TBL34, TBL38, TBL39, TBL41, TBL42,
TBL45, TBL7, TBL8, TBP1, TCH2, TCL1, TCL2, TCP10, TCP14, TCP15, TCP20, TCP4, TCX2, TDR1, TED3, TEM1, TET14, TET15, TET8, TFIIB, TH7, THAS1, THE1, TI1, TIC,
TIF3H1, TIFY10B, TIL1, TINY2, TLL1, TLP1, TLP2, TLP9, TMAC2, TMKL1, TMM, TNO1, TOC64-III, TOM20-3, TOM22-V, TOM3, TOPP8, TPD1, TPK2, TPL, TPPD, TPPF, TPPH, TPPI, TPR1,
TPR16, TPR9, TPS04, TPS11, TPS14, TPS4, TPS5, TPS8, TRFL1, TRFL10, TRM10, TRM11, TRM12, TRM13, TRM17, TRM19, TRM21, TRM25, TRM26, TRM28, TRM34, TRM8, TRN1, TRO, TRP1,
TS1, TSA1, TSC10B, TSD2, TT1, TT10, TT16, TT5, TT8, TTG1, TTG2, TTL1, TTL3, TTL4, TUA5, TUB2, TUB8, Tudor2, TZP, UAP56a, UBC10, UBC22, UBC31, UBC4, UBP12,
UBP13, UBP1A, UBP23, UBP3, UBP9, UBQ14, UCL1, UGT72E1, UGT72E3, UGT74D1, UGT74F2, UGT75B2, UGT76C2, UGT84A1, UGT84A2, UGT84A3, UGT84B2, UGT85A3, UGT85A5, UGT88A1, UK/UPRT1, UMAMIT13, UMAMIT14, UMAMIT17, UMAMIT19,
UMAMIT22, UMAMIT26, UMAMIT29, UMAMIT30, UMAMIT31, UMAMIT32, UMAMIT34, UMAMIT39-psi, UMAMIT4, UMAMIT44, UMAMIT45, UMAMIT46, UND, UNE10, UNE12, UNE5, UPB1, UPL5, UPL7, UPS5, URO, USPL1, UVH3, UVR8, UXS4,
VAMP725, VAR3, VAT1, VEL3, VHA-A1, VHA-A2, VHA-A3, VIIIA, VIM2, VIM4, VIN3, VLN4, VOZ1, VSR2, VSR3, VSR4, VTC5, WAG1, WAG2, WAT1, WAVE2, WAVE5, WAVH1, WDL1, WDR5a,
WES1, WIH1, WIP3, WIP5, WIT2, WNK2, WOL, WOX11, WOX12, WOX2, WOX8, WPP2, WRI1, WRI4, WRKY11, WRKY12, WRKY14, WRKY17, WRKY18, WRKY24, WRKY31, WRKY35, WRKY36, WRKY4, WRKY42,
WRKY43, WRKY46, WRKY47, WRKY48, WRKY49, WRKY53, WRKY56, WRKY58, WRKY6, WRKY69, WRKY71, WRKY72, WRR4, WSD1, WSIP2, XERICO, XGD1, XIB, XIG, XLG3, XPB1, XPO1A, XPO1B, XRI1, XRN4,
XTH1, XTH16, XTH2, XTH24, XTH28, XTH30, XTH31, XTH32, XTH4, XTH6, XXT3, XYL1, XYL4, XYP1, XYP2, Y14, YAB2, YAB5, YAK1, YLS5, YLS7, YSL8, YUC10, YUC2, YUC3,
YUC4, YUC5, YUC7, YUC8, ZCF37, ZCF61, ZF14, ZF2, ZFN2, ZFP10, ZFP2, ZFP6, ZIFL2, ZIP6, ZPR3, ZW18, ZW9
